Organism: Homo sapiens
Source: Harmonizome dataset Sanger Dependency Map Cancer Cell Line Proteomics
Set type: cell line
Association: gene-cell line associations by differential expression of genes across cell lines
Measurement: protein expression by mass spectrometry

Higher abundance (100):
ABCB10, AMDHD2, ANTXR1, ARID3B, ASXL2, ATAD1, ATP2B1, C1orf52, CASP7, CAST, CCSER2, CD55, CHD1, CHL1, COA6, CPS1, CREG1, CTSL, CTSZ, CYP24A1, DDX27, DDX28, DDX54, DIMT1, DNAJA3,
EFHD2, EPHX1, FASTKD5, FSD1, G6PD, GALC, GDA, GJA5, GLA, GMNN, GOT2, GSTA3, GTPBP6, HAX1, HBS1L, HIP1R, HSPA9, HSPD1, HSPE1, HVCN1, IARS2, IFT140, IGF2R, IMP4, ITFG1,
ITPRIP, KIFC3, KSR1, LGALS3, LLPH, MAP3K7CL, MFF, MORF4L2, MTHFD2, NAMPT, NLN, NUDT19, PABPC3, PCYT1A, PDP1, PLAG1, POLR3E, PRKCI, PROCR, PUM1, PYGB, RAB3B, RAB3C, RBM7, RHOB,
RPL35, RPL7L1, RSL24D1, SCAMP3, SCARB1, SCCPDH, SEMA4B, SETD2, SLC25A6, SLITRK4, SMAD4, SRXN1, TCEAL4, TEX10, TIMM10, TMEM167A, TMEM245, TMX4, TRAP1, TUBB4A, UGDH, UTP20, VGF, WDR55, ZWILCH

Lower abundance (98):
ABHD17B, ACTL6A, ARHGAP1, ARHGAP35, ATAD2, ATP6V0D2, BAG1, BANF1, BCAS2, BCKDHB, BCL7A, BLNK, BLOC1S3, BRCA1, BRD3, CAMK1, CAMK2G, CAMSAP1, CASP6, CAV2, CCNK, CCNY, CDK2, CDKN2AIP, CEMIP,
CENPB, CHAC2, CHMP4C, CMC2, CNPY4, COMMD9, CREB1, CSNK1D, CWC15, DNMBP, EED, FAR1, FIP1L1, GABARAPL2, GCDH, GORASP2, GPR107, GRIPAP1, GTF2I, HMGN1, HSF1, INVS, KDM5B, KNSTRN, LRRC27,
MACROD1, MAP7D3, MASTL, MBD3, MIER1, MSK32, NUDT16, PAX8, PDS5B, PHYKPL, PIK3R4, PLA2G15, PPIG, PPP6R2, PREPL, QRICH1, RMND5A, RNF181, RPL38, RSF1, SAP30BP, SARDH, SART1, SCAF11, SCAF4,
SERINC1, SLAIN2, SLC25A15, SLC27A3, SMARCB1, SMARCC1, SMARCE1, STRIP1, SUN2, TAF10, TAOK3, TCEAL3, TJAP1, TMEM97, TNC, TRIM24, TSEN34, UBA5, USP13, VRK2, WFIKKN2, WRAP53, YIPF1

Gene list: NCI-H460
Link: https://cellmodelpassports.sanger.ac.uk/passports/SIDM00144
